IGF1
Homo sapiens, Harmonizome dataset Guide to Pharmacology Protein Ligands of Receptors

insulin-like growth factor 1 (somatomedin C). The protein encoded by this gene is similar to insulin in function and structure and is a member of a family of proteins involved in mediating growth and development. The encoded protein is processed from a precursor, bound by a specific receptor, and secreted. Defects in this gene are a cause of insulin-like growth factor I deficiency. Several transcript variants encoding different isoforms have been found for this gene.[provided by RefSeq, Mar 2009] (NCBI Entrez Gene Database, 3479)

Link: http://www.guidetopharmacology.org/GRAC/LigandDisplayForward?ligandId=3479
Set type: ligand (protein)
Association: receptor-ligand (protein) associations by expert curation
Measurement: association by literature curation

Genes (2):
TRPV2 IGF1R
